Organism: Mus musculus
Source: Gene Ontology annotations
Aspect: molecular function
Evidence codes: IEA electronic annotation; ISO sequence orthology; ISS sequence or structural similarity

Genes annotated directly (3):
- Ambp (alpha 1 microglobulin/bikunin precursor): enables, ISO
- Ndor1 (NADPH dependent diflavin oxidoreductase 1): enables, ISS; IEA; ISO
- Cyb5r4 (cytochrome b5 reductase 4): enables, IEA; ISO

Further genes annotated to more specific terms (6):
Cyb5r1, Cyb5r2, Cyb5r3, Cyb5rl, Mtrr, Por

GO term: oxidoreductase activity, acting on NAD(P)H, heme protein as acceptor
Catalysis of an oxidation-reduction (redox) reaction in which NADH or NADPH acts as a hydrogen or electron donor and reduces a heme protein.
Identifier: GO:0016653
Synonyms: oxidoreductase activity, acting on NADH or NADPH, haem protein as acceptor
Parent terms: is a oxidoreductase activity, acting on NAD(P)H
Child terms with annotated genes: NADPH-hemoprotein reductase activity (4); cytochrome-b5 reductase activity, acting on NAD(P)H (6)
